# cell cycle progression through the G2/M phase transition: increased (hydroquinone)

Organism: Saccharomyces cerevisiae S288C
Source: Saccharomyces Genome Database phenotype annotations

Genes whose perturbation gives this phenotype (2):
- SWE1 (tyrosine protein kinase SWE1): null, classical genetics, hydroquinone induced G2/M phase delay is abolished PMID:20467201
- HOG1 (mitogen-activated protein kinase HOG1): null, classical genetics, hydroquinone induced G2/M phase delay is abolished PMID:20467201

Parent terms: is a cell cycle progression through the G2/M phase transition: increased
